# serotonin receptor activity (GO:0099589)

Organism: Caenorhabditis elegans
Source: WormEnrichr library GO Molecular Function AutoRIF Predicted zscore
Set type: genes predicted for the term from their co-expression with genes already linked to it

Genes (200):
aat-5, abts-3, acy-2, aexr-3, amt-3, apt-9, arcp-1, arrd-17, C03H5.6, C26D10.6, C34B4.3, cab-1, cah-2, cah-6, cal-4, cdka-1, cest-19, cha-1, cho-1, ckr-2, clh-2, clip-1, cmk-1, cpna-5, daf-37,
dgk-5, DH11.5, dmsr-1, dmsr-8, dop-1, dop-2, dop-3, dop-5, drn-1, eat-4, egl-21, exp-2, F10E7.9, F19C6.3, F20A1.4, F20D6.8, F21D12.3, F25E5.16, F28E10.1, F32B5.7, F54C9.7, F54G2.1, F58H1.7, flp-1, flp-11,
flp-12, flp-14, flp-15, flp-18, flp-19, flp-7, flp-9, frm-8, frpr-9, gar-1, gar-2, gbb-1, gbb-2, glb-24, glb-25, glc-3, glr-5, gpa-7, gpcp-1, H01G02.3, H10E21.5, ida-1, ilcr-1, jip-1, jnk-1,
K02F2.5, K05F1.6, K09E4.4, kcnl-1, kcnl-2, kcnl-3, kin-1, kvs-1, kvs-3, lgc-38, lgc-39, lgc-56, lgc-57, lgc-58, lge-1, lim-9, lite-1, lron-5, madd-4, marc-5, mec-1, mec-18, mfsd-6, mgl-3, mpz-1,
nanp-1, nca-2, ncx-4, nep-11, nep-21, nep-26, nlp-1, nlp-13, nlp-14, nlp-18, nlp-55, nlp-8, nlp-80, nlp-99, npr-16, npr-18, npr-2, npr-27, npr-29, npr-3, npr-7, nrsn-1, nrx-1, nssp-60, nssp-70,
nssp-80, pde-1, pde-4, pdf-1, pdf-2, pdfr-1, pgal-1, pghm-1, pitp-1, plc-1, pll-1, prhg-1, ptl-1, qui-1, R13H4.5, rab-3, rbf-1, rgs-6, sbt-1, scd-2, seb-3, shk-1, shl-1, sipa-1, slo-2,
snet-1, snn-1, snt-1, snt-3, snt-4, sol-1, srsy-2, ssr-2, sue-1, sul-2, syd-1, T07F12.4, T09B9.3, T12A7.2, T27A10.2, T28D6.5, tag-180, tax-6, tbc-16, tbc-8, tom-1, tpan-1, trk-1, twk-17, twk-43,
tyra-3, unc-1, unc-10, unc-103, unc-104, unc-13, unc-14, unc-17, unc-18, unc-2, unc-25, unc-36, unc-41, unc-43, unc-58, unc-7, unc-77, unc-79, unc-80, unc-9, VM106R.1, W05H12.1, ZC581.9, zig-5, ZK265.7
